# intracellular phosphate ion homeostasis

Organism: Arabidopsis thaliana
Source: Gene Ontology annotations
Aspect: biological process
Evidence codes: IBA biological aspect of ancestor; IEP expression pattern; IMP mutant phenotype

A homeostatic process involved in the maintenance of a steady state level of phosphate ions within a cell.

Genes annotated directly (5):
- SRG3 (senescence-related gene 3): acts upstream of or within, IMP PMID:21323773
- SVL2 (SHV3-like 2): acts upstream of or within, IMP PMID:21323773
- IPK1 (inositol-pentakisphosphate 2-kinase 1): acts upstream of or within, IMP PMID:16107538
- PAP17 (purple acid phosphatase 17): acts upstream of or within, IEP PMID:10504579
- PHO1 (phosphate 1): involved in, IMP PMID:27080106; IBA

Genes annotated directly: involved in, IBA (10):
- AT1G26730 (EXS (ERD1/XPR1/SYG1) family protein)
- AT1G69480 (EXS (ERD1/XPR1/SYG1) family protein)
- AT1G14040 (EXS (ERD1/XPR1/SYG1) family protein)
- AT3G29060 (EXS (ERD1/XPR1/SYG1) family protein)
- PHO1;H1 (EXS (ERD1/XPR1/SYG1) family protein)
- AT2G03240 (EXS (ERD1/XPR1/SYG1) family protein)
- AT2G03250 (EXS (ERD1/XPR1/SYG1) family protein)
- SHB1 (EXS (ERD1/XPR1/SYG1) family protein)
- AT2G03260 (EXS (ERD1/XPR1/SYG1) family protein)
- AT1G35350 (EXS (ERD1/XPR1/SYG1) family protein)

Identifier: GO:0030643
Synonyms: cellular phosphate ion homeostasis; intracellular Pi homeostasis
Parent terms: is a phosphate ion homeostasis; is a intracellular chemical homeostasis
